GO term: Golgi cis cisterna membrane
Species: Rattus norvegicus
Database: Gene Ontology annotations
Description: The lipid bilayer surrounding any of the thin, flattened compartments that form the cis portion of the Golgi complex.
Identifier: GO:1990674
Synonyms: cis-Golgi cisterna membrane; Golgi apparatus cis cisterna membrane
Parent terms: is a Golgi cisterna membrane; part of Golgi cis cisterna
Aspect: cellular component
Evidence codes: IBA biological aspect of ancestor; IDA direct assay; IEA electronic annotation; ISO sequence orthology; ISS sequence or structural similarity

Genes annotated directly (4):
- Slc30a5 (solute carrier family 30 member 5): is active in, IBA | located in, IEA; ISO
- Slc30a7 (solute carrier family 30 member 7): is active in, IBA | located in, IDA PMID:28232492; IEA; ISO
- Atl1 (atlastin GTPase 1): located in, IDA PMID:14506257
- Nsg2 (neuronal vesicle trafficking associated 2): located in, ISS; ISO
